Term: fibroblast
Species: Mus musculus
Database: TISSUES (Jensen lab), knowledge channel; confidence from 1 to 5
Description: A connective-tissue cell of mesenchymal origin that secretes proteins and especially molecular collagen from which the extracellular fibrillar matrix of connective tissue forms.
Identifier: BTO:0000452
Parent terms: is a connective tissue
Child terms with annotated genes: skin fibroblast (1); embryonic fibroblast (1007)
Aspect: BrendaTissueOBO
Further genes annotated only to more specific terms: 996

Genes annotated directly: confidence 4, UniProtKB-RC (51):
- Abo (ABO, alpha 1-3-N-acetylgalactosaminyltransferase and alpha 1-3-galactosyltransferase)
- Abt1 (activator of basal transcription 1)
- Adar (adenosine deaminase, RNA-specific)
- Adipoq (adiponectin, C1Q and collagen domain containing)
- Bsg (basigin)
- Calr (calreticulin)
- Ccnt1 (cyclin T1)
- Cdk16 (cyclin dependent kinase 16)
- Cdk18 (cyclin dependent kinase 18)
- Cdk2ap1 (cyclin dependent kinase 2 associated protein 1)
- Cdk2ap1rt (cyclin dependent kinase 2 associated protein 1 retrotransposed)
- Creld1 (cysteine-rich with EGF-like domains 1)
- Cxcl5 (C-X-C motif chemokine ligand 5)
- Ear14 (eosinophil-associated, ribonuclease A family, member 14)
- Ei24 (etoposide induced 2.4 mRNA)
- Elf1 (E74 like ETS transcription factor 1)
- Eps15 (EGFR pathway substrate 15)
- Fbln2 (fibulin 2)
- Fndc3b (fibronectin type III domain containing 3B)
- Gsn (gelsolin)
- Hdac1 (histone deacetylase 1)
- Hspa5 (heat shock protein family A (Hsp70) member 5)
- Hspa9 (heat shock protein family A (Hsp70) member 9)
- Hspd1 (heat shock protein 1 (chaperonin))
- Il1rap (interleukin 1 receptor accessory protein)
- Itga8 (integrin alpha 8)
- Kcnab2 (potassium voltage-gated channel, shaker-related subfamily, beta member 2)
- Lig1 (ligase I, DNA, ATP-dependent)
- Map3k6 (mitogen-activated protein kinase kinase kinase 6)
- Marcks (myristoylated alanine rich protein kinase C substrate)
- Nub1 (negative regulator of ubiquitin-like proteins 1)
- Pak3 (p21 (RAC1) activated kinase 3)
- Pdgfrb (platelet derived growth factor receptor, beta polypeptide)
- Pdia3 (protein disulfide isomerase associated 3)
- Plscr2 (phospholipid scramblase 2)
- Ralgds (ral guanine nucleotide dissociation stimulator)
- Rcn1 (reticulocalbin 1)
- Recql5 (RecQ protein-like 5)
- Rnase2b (ribonuclease, RNase A family, 2B (liver, eosinophil-derived neurotoxin))
- Runx1 (runt related transcription factor 1)
- Sec23a (SEC23 homolog A, COPII coat complex component)
- Slc44a1 (solute carrier family 44, member 1)
- Slc7a1 (solute carrier family 7 (cationic amino acid transporter, y+ system), member 1)
- Tcf20 (transcription factor 20)
- Timp1 (tissue inhibitor of metalloproteinase 1)
- Tpr (translocated promoter region, nuclear basket protein)
- Tsg101 (tumor susceptibility gene 101)
- Twnk (twinkle mtDNA helicase)
- Vim (vimentin)
- Wwox (WW domain-containing oxidoreductase)
- Xpr1 (xenotropic and polytropic retrovirus receptor 1)
